Organism: Sus scrofa
Source: Gene Ontology annotations
Aspect: biological process
Evidence codes: IEA electronic annotation

Genes annotated directly (3):
- ASCL1 (achaete-scute family bHLH transcription factor 1): involved in, IEA
- INSM1 (INSM transcriptional repressor 1): involved in, IEA
- PHOX2B (paired like homeobox 2B): involved in, IEA

GO term: noradrenergic neuron development
The process whose specific outcome is the progression of a noradrenergic neuron over time, from initial commitment of the cell to a specific fate, to the fully functional differentiated cell.
Identifier: GO:0003358
Synonyms: norepinephrine secreting neuron development
Parent terms: is a neuron development; part of noradrenergic neuron differentiation
